RNASEH1-AS1
Homo sapiens, Enrichr library lncHUB lncRNA Co-Expression

Set type: genes whose expression correlates most with the named gene across public RNA-seq samples
Resource: https://amp.pharm.mssm.edu/lnchub/

Genes (100):
AGBL5, AIMP2, ARIH2OS, ATP5MF, ATP5MF-PTCD1, ATRAID, BCS1L, BOLA3, CCDC142, CCDC167, CCDC51, CDK5, CHCHD5, CNBD2, COA5, COPS6, COX5B, COX8A, COXFA4, CUEDC2, CUTA, DGUOK, DMAC1, DNAJC30, DPH5,
DTD1, DTYMK, DUSP28, E2F6, EIPR1, ELP5, ELP6, EMC6, EMC8, ERI3, FDX2, FIBP, FIS1, FMC1, GCSH, GEMIN6, GET3, GPS1, HMBS, HTRA2, LSM2, LYRM4, MLST8, MOSPD3, MPV17,
MRPL38, MRPL53, MRPL57, MRPS11, MRPS26, MRPS33, NAA38, NDUFA7, NDUFB7, NDUFS3, NELFE, NFU1, NHP2, OST4, OXLD1, PARS2, PEX39, PHB1, POLR2G, POLR2I, POLR2J, PPP1R35, PTRHD1, RNF5, RPL26L1,
RPS10, RPS10-NUDT3, RPS7, SDHAF3, SDHAF4, SLC25A11, SMIM11, SMIM11B, SMYD5, SNRPC, SNRPG, STK16, TIMM8B, TMEM14B, TMEM14C, TMEM223, TMEM42, UBL7, UFSP1, UQCC6, VPS37D, YAE1, ZDHHC4, ZNF771, ZNF775
